Organism: Rattus norvegicus
Source: Alliance of Genome Resources disease annotations
Evidence codes: IEA electronic annotation

Associated genes (2):
- Col4a3 (collagen type IV alpha 3 chain): implicated via orthology, IEA based on COL4A3 (Hsa)
- Myh9 (myosin, heavy chain 9): implicated via orthology, IEA based on MYH9 (Hsa)

Disease: Alport syndrome 3A
An Alport syndrome that has material basis in heterozygous mutation in the COL4A3 gene.
Identifier: DOID:0110032
Synonyms: ALPORT SYNDROME, AUTOSOMAL-DOMINANT; ATS3A; AUTOSOMAL DOMINANT ALPORT SYNDROME; autosomal dominant Alport syndrome 3A; renal failure, and sensorineural hearing loss
Parent terms: is a autosomal dominant disease; is a Alport syndrome
